Curated Gene Ontology annotations of one organism
Evidence codes: ISS sequence or structural similarity

mitochondrial inner membrane (cellular component, GO:0005743)
- MT-CO2 (Cytochrome c oxidase subunit 2): located in, ISS

respiratory chain complex IV (cellular component, GO:0045277)
- MT-CO2: part of, ISS

cytochrome-c oxidase activity (molecular function, GO:0004129)
- MT-CO2: enables, ISS; contributes to, ISS

Organism: Nyctereutes procyonoides
